GO term: Golgi to endosome transport
Species: Dictyostelium discoideum
Database: Gene Ontology annotations
Description: The directed movement of substances from the Golgi to early sorting endosomes. Clathrin vesicles transport substances from the trans-Golgi to endosomes.
Identifier: GO:0006895
Synonyms: Golgi to endosome vesicle-mediated transport; TGN to endosome transport; trans-Golgi to endosome transport
Parent terms: is a post-Golgi vesicle-mediated transport; is a cytosolic transport
Aspect: biological process
Evidence codes: IBA biological aspect of ancestor; IDA direct assay; IEA electronic annotation

Genes annotated directly (4):
- DDB_G0269368 (hypothetical protein): involved in, IBA
- rab14 (Rab GTPase): involved in, IEA; IBA
- DDB_G0293128 (hypothetical protein): involved in, IEA
- ap1g1 (AP-1 complex gamma 1 subunit): involved in, IDA PMID:12802059
